GO term: mRNA dihydrouridine synthase activity
Species: Homo sapiens
Database: Gene Ontology annotations
Description: Catalysis of the reaction: mRNA-uracil + NAD(P)+ = mRNA-dihydrouridine + NAD(P)H+ + H+.
Identifier: GO:0106414
Parent terms: is a RNA dihydrouridine synthase activity
Aspect: molecular function
Evidence codes: IDA direct assay; IEA electronic annotation; ISS sequence or structural similarity

Genes annotated directly (1):
- DUS3L (dihydrouridine synthase 3 like): enables, IDA PMID:34556860; ISS; IEA
